Transcription factor: IRF9 (interferon regulatory factor 9)
Species: Homo sapiens
Database: ChEA3, ARCHS4 co-expression library
Content: the 300 genes whose expression follows the factor's most closely across public RNA-seq samples

Co-expressed genes (300):
HLA-E, TAP1, HLA-A, HLA-B, GPSM3, HCLS1, HLA-C, CD53, LSP1, CORO1A, WAS, MX2, CYTH4, ICAM3, ADGRE5, HCK, RAC2, MOB3A, ABTB1, FGD3, NFAM1, ARHGAP45, SECTM1, NCF1C, MYO1F,
GMIP, SHKBP1, ARRB2, FMNL1, CFP, LIMD2, TRIM22, ARHGAP30, ADAM8, EFHD2, S1PR4, LRRC25, LAPTM5, IRF1, PARP10, IFI35, CEACAM3, LITAF, IRF7, LILRB3, PTPN6, TNFRSF1B, NCF1, CXCR1, FFAR2,
SPI1, TNFRSF14, OAS1, TBC1D10C, SMAP2, FPR1, STAT6, ARHGAP27, TCIRG1, AKNA, CCDC88B, PILRA, CD37, FGR, CYBA, BTN3A1, R3HDM4, NCF2, DPEP2, B2M, SELL, ARHGEF1, RHOG, ZDHHC18, ISG20,
IFITM2, NCF4, NCF1B, PIK3CD, NADK, LGALS9, MVP, OAS2, APOBEC3A, CYTH1, YPEL3, RIN3, RASGRP4, SASH3, AQP9, ITGB2, ALOX5, FPR2, ACAP1, SIPA1, TNFRSF10C, LILRA5, PPP1R18, PSD4, ATG16L2,
TYMP, LILRA6, CXCR2, LILRB2, SP110, LCP1, JAML, SIGLEC5, PSMB9, ARHGAP25, EPSTI1, STK10, EVI2B, LILRA2, DOK3, CASP1, VASP, PRKD2, ARAP1, SLC12A9, IRF2, PTAFR, TFEB, UBE2L6, SIGLEC14,
GSDMD, SELPLG, WIPF1, CSK, PSMB8, SIRPB2, RNF166, THEMIS2, ADGRG3, PSMB10, RPS6KA1, PLEKHO2, OSCAR, MNDA, LCP2, MMP25, VNN2, ARHGAP4, P2RY13, FCGR3A, LYN, MYO1G, CD48, FCGR3B, IL10RA,
STAT1, LRP10, PARVG, MYD88, IL16, RASAL3, RGS14, SBNO2, APBB1IP, GLIPR2, TRANK1, PARP12, FAM157A, RGS19, NBEAL2, PSTPIP1, GIMAP1-GIMAP5, CTSS, RASSF5, DEF6, GRK2, GBP2, C5AR1, RASGRP2, RNF149,
SHISA5, TXNIP, GLT1D1, SIRPB1, PTPRCAP, MSRB1, TLR8, OAS3, RARA, HCG27, GIMAP4, FRAT1, LY6E, FLOT2, MX1, IFI44, IL6R, PRKCD, ADGRE3, CSF3R, TYROBP, BTN3A3, PLCB2, PTK2B, PROK2,
MEFV, APOL3, GIMAP6, SUN2, ITM2B, UNC93B1, KLF2, IL4R, CASP4, LFNG, CD247, SIGLEC9, BCL3, STXBP2, TMC8, DENND1C, OGFR, IL2RG, UBA7, EMP3, TYK2, IGSF6, ABCA7, FCN1, DAZAP2,
MXD1, GNAI2, CYTIP, CLEC4E, CCR1, NAGK, TMC6, XPO6, CORO7, UNC13D, DOCK8, INPP5D, SAP25, GIMAP5, NLRC5, PTPRC, TAGAP, RAB43, TAP2, GZMM, IL17RA, PCED1B, TNFRSF1A, ZBTB7B, LRCH4,
HK3, PML, PSME1, TNFSF10, RASSF2, CLEC7A, NOD2, IFIT3, ARID5A, IFI6, HLA-H, PIK3R5, SAMD9L, CIMAP1B, ITGAX, SH3BP1, EHD1, AP5B1, ELF4, TGFB1, SQOR, ITGAL, PBXIP1, CD3E, GIMAP8,
XAF1, STX11, CNPY3, HRH2, NLRP12, ZBP1, HELZ2, PHOSPHO1, STAT2, KCNE3, DENND3, PPM1M, TNIP1, DOK2, LILRB1, FRAT2, CCR3, GRK6, CD7, LAT, AOAH, PREX1, KIAA0040, FCMR, DBNL
